Organism: Caenorhabditis elegans
Source: WormEnrichr library GO Biological Process GeneRIF
Set type: genes linked to the term through PubMed papers that mention both

Genes (43):
arl-8 cdk-2 cebp-1 cep-1 cye-1 daf-12 daf-19 dlk-1 egl-1 end-1 ets-4 fasn-1 fos-1 fpn-1.1 fsn-1 gar-3 hda-1 hsp-60 hsp-90 kin-18 ksr-1 let-60 let-7 lin-3 lin-45
madd-3 mom-4 mpk-1 ndk-1 nlp-29 npr-1 plp-1 pmk-1 pmk-3 ptrn-1 rack-1 sek-3 skn-1 skr-1 svh-2 tpa-1 vig-1 wdr-23

Gene list: regulation of MAPK cascade (GO:0043408)
